response to silver ion
Drosophila melanogaster, Gene Ontology annotations

Any process that results in a change in state or activity of a cell or an organism (in terms of movement, secretion, enzyme production, gene expression, etc.) as a result of a silver ion stimulus.

Identifier: GO:0010272
Parent terms: is a response to metal ion
Aspect: biological process
Evidence codes: IDA direct assay; IMP mutant phenotype

Genes annotated directly (2):
- MtnE (Metallothionein E): involved in, IDA PMID:21870250
- Klf15 (Kruppel-like factor 15): involved in, IMP PMID:26301956
